purine nucleotide binding
Homo sapiens, Gene Ontology annotations

Binding to a purine nucleotide, a compound consisting of a purine nucleoside esterified with (ortho)phosphate.

Identifier: GO:0017076
Parent terms: is a nucleotide binding
Child terms with annotated genes: guanyl nucleotide binding (357); adenyl nucleotide binding (1299); purine deoxyribonucleotide binding (3); purine ribonucleotide binding (1530)
Aspect: molecular function
Further genes annotated only to more specific terms: 1626
Evidence codes: IEA electronic annotation; NAS non-traceable author statement

Genes annotated directly (5):
- FAM114A2 (family with sequence similarity 114 member A2): enables, NAS PMID:10843801
- PCK1 (phosphoenolpyruvate carboxykinase 1): enables, IEA
- PCK2 (phosphoenolpyruvate carboxykinase 2, mitochondrial): enables, IEA
- PNKP (polynucleotide kinase 3'-phosphatase): enables, NAS PMID:10446193
- RRM1 (ribonucleotide reductase catalytic subunit M1): enables, IEA
